mRNA export from nucleus
Bos taurus, Gene Ontology annotations

The directed movement of mRNA from the nucleus to the cytoplasm.

Identifier: GO:0006406
Synonyms: mRNA export from cell nucleus; mRNA export out of nucleus; mRNA transport from nucleus to cytoplasm; mRNA-nucleus export
Parent terms: is a RNA export from nucleus; is a mRNA transport; part of gene expression
Child terms with annotated genes: poly(A)+ mRNA export from nucleus (21); mRNA export from nucleus in response to heat stress (2)
Aspect: biological process
Evidence codes: IBA biological aspect of ancestor; IEA electronic annotation; ISS sequence or structural similarity

Genes annotated directly (11):
- DDX25 (DEAD-box helicase 25): involved in, IEA; ISS
- DDX39B (DExD-box helicase 39B): involved in, ISS; IBA; IEA
- EIF4E (eukaryotic translation initiation factor 4E): involved in, ISS
- FYTTD1 (forty-two-three domain containing 1): involved in, IEA; ISS; IBA
- HNRNPA2B1 (heterogeneous nuclear ribonucleoprotein A2/B1): involved in, ISS
- NCBP2 (nuclear cap binding protein subunit 2): involved in, IEA; IBA
- NUP107 (nucleoporin 107): involved in, IBA; IEA
- NXF1 (nuclear RNA export factor 1): involved in, IEA; ISS
- SRSF3 (serine and arginine rich splicing factor 3): involved in, ISS
- THOC3 (THO complex subunit 3): involved in, IEA; IBA
- THOC5 (THO complex subunit 5): involved in, IBA; IEA

Genes annotated directly: involved in, IEA (21):
LOC785244 THOC6 LOC615581 NUP133 GLE1 NXF3 NCBP3 NUP214 NXT1 NXF2 NCBP1 THOC2 ENY2 FMR1 RBM15B MAGOH SARNP LOC132344734 XPO1 EIF4A3 SEM1

Genes annotated directly: involved in, IBA (5):
NUP85, THOC7, MCM3AP, THOC1, ALYREF

Further genes annotated to more specific terms (12):
RAN, NUP160, LOC132346044, NXT2, POLDIP3, DDX19A, PCID2, G5E619, ZC3H11D, PABPN1, NUP93, TPR
